microRNA family: miR-491-5p
Species: Mus musculus
Database: TargetScan Mouse
Method: predicted from conserved seed matches in 3' UTRs; 8mer sites are usually the strongest, then 7mer-m8 and 7mer-A1

Predicted targets whose best site is 7mer-1a (11):
- Amotl1 (angiomotin-like 1)
- Ccdc97 (coiled-coil domain containing 97)
- Cyp26b1 (cytochrome P450, family 26, subfamily b, polypeptide 1)
- Fam222b (family with sequence similarity 222, member B)
- Kmt2b (lysine (K)-specific methyltransferase 2B)
- Msi1 (musashi RNA-binding protein 1)
- Ncbp3 (nuclear cap binding subunit 3)
- Ptprf (protein tyrosine phosphatase receptor type F)
- Rimbp2 (RIMS binding protein 2)
- Stxbp1 (syntaxin binding protein 1)
- Tmem132b (transmembrane protein 132B)

Predicted targets whose best site is 7mer-m8 (67):
- 6030445D17Rik (RIKEN cDNA 6030445D17 gene)
- Acvr1 (activin A receptor, type 1)
- Adam15 (ADAM metallopeptidase domain 15)
- Aph1a (aph1 homolog A, gamma secretase subunit)
- Appbp2 (amyloid beta precursor protein binding protein 2)
- Arap1 (ArfGAP with RhoGAP domain, ankyrin repeat and PH domain 1)
- B3gat3 (beta-1,3-glucuronyltransferase 3)
- Bcl2l2 (BCL2-like 2)
- C2cd2l (C2 calcium-dependent domain containing 2-like)
- C4b (complement C4B)
- Ccl22 (C-C motif chemokine ligand 22)
- Chd3 (chromodomain helicase DNA binding protein 3)
- Ctif (CBP80/20-dependent translation initiation factor)
- Cyb561d1 (cytochrome b-561 domain containing 1)
- Dennd4b (DENN domain containing 4B)
- Dmpk (dystrophia myotonica-protein kinase)
- Dyrk1b (dual-specificity tyrosine phosphorylation regulated kinase 1b)
- Fnbp1 (formin binding protein 1)
- Gatad2b (GATA zinc finger domain containing 2B)
- Gdap2 (ganglioside-induced differentiation-associated-protein 2)
- Gipc1 (GIPC PDZ domain containing family, member 1)
- Gm20489
- Gm614 (predicted gene 614)
- Gpd1 (glycerol-3-phosphate dehydrogenase 1 (soluble))
- Hao1 (hydroxyacid oxidase 1, liver)
- Ifi35 (interferon-induced protein 35)
- Il1rapl1 (interleukin 1 receptor accessory protein-like 1)
- Josd1 (Josephin domain containing 1)
- Mapre3 (microtubule-associated protein, RP/EB family, member 3)
- Marchf3 (membrane associated ring-CH-type finger 3)
- Med25 (mediator complex subunit 25)
- Mn1 (Mn1 proto-oncogene, transcriptional regulator)
- Mocs1 (molybdenum cofactor synthesis 1)
- Nfkbid (nuclear factor of kappa light polypeptide gene enhancer in B cells inhibitor, delta)
- Nkx2-1 (NK2 homeobox 1)
- Nova2 (NOVA alternative splicing regulator 2)
- Nxph1 (neurexophilin 1)
- Padi2 (peptidyl arginine deiminase, type II)
- Pak4 (p21 (RAC1) activated kinase 4)
- Pcbp2 (poly(rC) binding protein 2)
- Peg10 (paternally expressed 10)
- Ppargc1b (peroxisome proliferative activated receptor, gamma, coactivator 1 beta)
- Prdm11 (PR domain containing 11)
- Prrc2a (proline-rich coiled-coil 2A)
- Prrg3 (proline rich Gla (G-carboxyglutamic acid) 3 (transmembrane))
- Ptger1 (prostaglandin E receptor 1 (subtype EP1))
- Rab5b (RAB5B, member RAS oncogene family)
- Scarf2 (scavenger receptor class F, member 2)
- Seh1l (SEH1-like (S. cerevisiae)
- Slc39a5 (solute carrier family 39 (metal ion transporter), member 5)
- Slc61a1 (solute carrier family 61 member 1)
- Spindoc (spindlin interactor and repressor of chromatin binding)
- Srcap (Snf2-related CREBBP activator protein)
- Stk4 (serine/threonine kinase 4)
- Szrd1 (SUZ RNA binding domain containing 1)
- Taok2 (TAO kinase 2)
- Tex261 (testis expressed gene 261)
- Tln1 (talin 1)
- Tmed4 (transmembrane p24 trafficking protein 4)
- Trim33 (tripartite motif-containing 33)
- Tsr2 (TSR2 20S rRNA accumulation)
- Usp13 (ubiquitin specific peptidase 13 (isopeptidase T-3))
- Vat1 (vesicle amine transport 1)
- Vwa1 (von Willebrand factor A domain containing 1)
- Yipf3 (Yip1 domain family, member 3)
- Zc3h7b (zinc finger CCCH type containing 7B)
- Zfp282 (zinc finger protein 282)

Predicted targets whose best site is 8mer (135):
- B4galnt4 (beta-1,4-N-acetyl-galactosaminyl transferase 4)
- B4galt5 (UDP-Gal:betaGlcNAc beta 1,4-galactosyltransferase, polypeptide 5)
- Dok4 (docking protein 4)
- Fgd1 (FYVE, RhoGEF and PH domain containing 1)
- 1700102P08Rik (RIKEN cDNA 1700102P08 gene)
- Csrp1 (cysteine and glycine-rich protein 1)
- Psd4 (pleckstrin and Sec7 domain containing 4)
- Ildr2 (immunoglobulin-like domain containing receptor 2)
- Taf10 (TATA-box binding protein associated factor 10)
- Pdzd2 (PDZ domain containing 2)
- Cers5 (ceramide synthase 5)
- Cdc23 (CDC23 cell division cycle 23)
- Kctd16 (potassium channel tetramerisation domain containing 16)
- Slc6a5 (solute carrier family 6 (neurotransmitter transporter, glycine), member 5)
- Snx12 (sorting nexin 12)
- Myl9 (myosin, light polypeptide 9, regulatory)
- Lyl1 (lymphoblastomic leukemia 1)
- Nipal2 (NIPA-like domain containing 2)
- Ankrd52 (ankyrin repeat domain 52)
- Arhgdia (Rho GDP dissociation inhibitor alpha)
- Selenok (selenoprotein K)
- Vtcn1 (V-set domain containing T cell activation inhibitor 1)
- Fkbp4 (FK506 binding protein 4)
- Syt2 (synaptotagmin II)
- Ggt5 (gamma-glutamyltransferase 5)
- Exoc3l2 (exocyst complex component 3-like 2)
- Add2 (adducin 2)
- Cask (calcium/calmodulin dependent serine protein kinase)
- Chd2 (chromodomain helicase DNA binding protein 2)
- Fam43b (family with sequence similarity 43, member B)
- Casp16 (caspase 16, apoptosis-related cysteine peptidase)
- Jak3 (Janus kinase 3)
- Loxl4 (lysyl oxidase-like 4)
- Stc1 (stanniocalcin 1)
- Wfdc16 (WAP four-disulfide core domain 16)
- Clec16a (C-type lectin domain family 16, member A)
- Rtp1 (receptor transporter protein 1)
- Atf6b (activating transcription factor 6 beta)
- Gfap (glial fibrillary acidic protein)
- Bbx (bobby sox HMG box containing)
- Aatk (apoptosis-associated tyrosine kinase)
- Csmd2 (CUB and Sushi multiple domains 2)
- Lrfn1 (leucine rich repeat and fibronectin type III domain containing 1)
- Stxbp4 (syntaxin binding protein 4)
- Pnpla6 (patatin-like phospholipase domain containing 6)
- Apoa2 (apolipoprotein A-II)
- Cplx2 (complexin 2)
- Adra1d (adrenergic receptor, alpha 1d)
- Ap3s2 (adaptor-related protein complex 3, sigma 2 subunit)
- Cys1 (cystin 1)
- Amd1 (S-adenosylmethionine decarboxylase 1)
- Trpm4 (transient receptor potential cation channel, subfamily M, member 4)
- Arl4d (ADP-ribosylation factor-like 4D)
- Kcnip3 (Kv channel interacting protein 3, calsenilin)
- Kat7 (K(lysine) acetyltransferase 7)
- Pklr (pyruvate kinase liver and red blood cell)
- Mast2 (microtubule associated serine/threonine kinase 2)
- Msn (moesin)
- Eln (elastin)
- Tppp (tubulin polymerization promoting protein)
- Slc6a8 (solute carrier family 6 (neurotransmitter transporter, creatine), member 8)
- Diablo (diablo, IAP-binding mitochondrial protein)
- Pard3b (par-3 family cell polarity regulator beta)
- Slc5a3 (solute carrier family 5 (inositol transporters), member 3)
- Tal2 (T cell acute lymphocytic leukemia 2)
- Emp2 (epithelial membrane protein 2)
- Sema4g (sema domain, immunoglobulin domain (Ig), transmembrane domain (TM) and short cytoplasmic domain, (semaphorin) 4G)
- Zfp24 (zinc finger protein 24)
- Sptb (spectrin beta, erythrocytic)
- Lrrc31 (leucine rich repeat containing 31)
- Tmem35a (transmembrane protein 35A)
- Os9 (amplified in osteosarcoma)
- Sars1 (seryl-tRNA synthetase 1)
- Map1a (microtubule-associated protein 1 A)
- Rragc (Ras-related GTP binding C)
- Ldhd (lactate dehydrogenase D)
- Syndig1l (synapse differentiation inducing 1 like)
- Pdgfra (platelet derived growth factor receptor, alpha polypeptide)
- Tns4 (tensin 4)
- Zfp622 (zinc finger protein 622)
- Arhgap27 (Rho GTPase activating protein 27)
- Dolk (dolichol kinase)
- Ripor1 (RHO family interacting cell polarization regulator 1)
- Stat1 (signal transducer and activator of transcription 1)
- Sgsh (N-sulfoglucosamine sulfohydrolase (sulfamidase))
- Pgbd5 (piggyBac transposable element derived 5)
- Marcks (myristoylated alanine rich protein kinase C substrate)
- Dgkk (diacylglycerol kinase kappa)
- Plch2 (phospholipase C, eta 2)
- Krtap1-4 (keratin associated protein 1-4)
- Smarcd1 (SWI/SNF related BAF chromatin remodeling complex subunit D1)
- Zfp644 (zinc finger protein 644)
- Pmf1 (polyamine-modulated factor 1)
- Atrn (attractin)
- Nfib (nuclear factor I/B)
- Ino80d (INO80 complex subunit D)
- Lman2 (lectin, mannose-binding 2)
- Lmx1b (LIM homeobox transcription factor 1 beta)
- Otop3 (otopetrin 3)
- Pou3f1 (POU domain, class 3, transcription factor 1)
- Pip4p1 (phosphatidylinositol-4,5-bisphosphate 4-phosphatase 1)
- N4bp3 (NEDD4 binding protein 3)
- Vipas39 (VPS33B interacting protein, apical-basolateral polarity regulator, spe-39 homolog)
- Kcnc3 (potassium voltage gated channel, Shaw-related subfamily, member 3)
- Adra2b (adrenergic receptor, alpha 2b)
- Vps25 (vacuolar protein sorting 25)
- Ckm (creatine kinase, muscle)
- Herc2 (HECT and RLD domain containing E3 ubiquitin protein ligase 2)
- Amd2 (S-adenosylmethionine decarboxylase 2)
- Elavl4 (ELAV like RNA binding protein 4)
- Erg28 (ergosterol biosynthesis 28)
- Kif26b (kinesin family member 26B)
- Wnt4 (WNT family member 4)
- Emilin3 (elastin microfibril interfacer 3)
- Myt1l (myelin transcription factor 1-like)
- Fam234a (family with sequence similarity 234, member A)
- Ier5 (immediate early response 5)
- Tcf7 (transcription factor 7, T cell specific)
- Fbxo41 (F-box protein 41)
- Heatr6 (HEAT repeat containing 6)
- Igf2 (insulin-like growth factor 2)
- Rorb (RAR-related orphan receptor beta)
- Iqgap3 (IQ motif containing GTPase activating protein 3)
- Elovl1 (ELOVL fatty acid elongase 1)
- Necab2 (N-terminal EF-hand calcium binding protein 2)
- Mex3a (mex3 RNA binding family member A)
- Stra6l (STRA6-like)
- Dnaja2 (DnaJ heat shock protein family (Hsp40) member A2)
- Adamtsl1 (ADAMTS-like 1)
- Spin1 (spindlin 1)
- Trpc5 (transient receptor potential cation channel, subfamily C, member 5)
- Gsk3b (glycogen synthase kinase 3 beta)
- Rabif (RAB interacting factor)
- Ppp1r16b (protein phosphatase 1, regulatory subunit 16B)
- Gpr17 (G protein-coupled receptor 17)
